hypothalamus (part 1 of 2)
Danio rerio, Alliance of Genome Resources curated wild-type expression

Multi-tissue structure which is the largest portion of diencephalon and is ventrally located. The hypothalamus arises near the end of the segmentation period and the embryonic hypothalamic region gives rise to the neurohypophysis and other diencephalic nuclei.

Identifier: ZFA:0000032
Parent terms: is a anatomical entity; is a multi-tissue structure; part of diencephalon
Child terms with annotated genes: ventral sulcus (1); dorsal hypothalamic zone (122); median tuberal portion (166); intermediate hypothalamus (19)
Aspect: zebrafish anatomy

Genes expressed here (539):
- ackr3b: (Pharyngula:Prim-25, RNA in situ); (Pharyngula:Prim-15, RNA in situ)
- acss1: (Segmentation:20-25 somites, RNA in situ); (Pharyngula:Prim-25, RNA in situ); 3 more
- adarb1a: (Pharyngula:Prim-5, RNA in situ) PMID:24818983
- adcyap1b: (Pharyngula:Prim-15, RNA in situ); (Larval:Protruding-mouth, RNA in situ) PMID:19166982; 6 more
- adcyap1r1b: (Pharyngula:Prim-25, RNA in situ) PMID:18003738; (Hatching:Long-pec, RNA in situ) PMID:18003738; 1 more
- adgrv1: (Segmentation:20-25 somites, RNA in situ); (Pharyngula:Prim-25, RNA in situ); 4 more
- adra2a: (Hatching:Long-pec, RNA in situ) PMID:17941721
- agrn: (Hatching:Long-pec, RNA in situ); (Pharyngula:High-pec, RNA in situ); 2 more
- agrp: (Hatching:Long-pec, immunohistochemistry) PMID:29329911; (Larval:Days 14-20, RNA in situ) PMID:14709799; 12 more
- ahi1: (Larval:Day 5, RNA in situ) PMID:18785627; (Hatching:Long-pec, RNA in situ) PMID:21959375; 2 more
- alcamb: (Pharyngula:Prim-15, RNA in situ) PMID:16750657
- alpl (alkaline phosphatase, biomineralization associated): (Adult, RNA in situ) PMID:32770041
- anos1a: (Adult, RNA in situ) PMID:22472058
- apoea: (Adult, RNA in situ) PMID:27234028
- appa: (Adult, RNA in situ) PMID:27234028
- appb (amyloid beta precursor protein b): (Adult, RNA in situ) PMID:27234028
- ar: (Hatching:Long-pec, RNA in situ) PMID:18816841
- arhgap29b: (Pharyngula:High-pec, RNA in situ); (Hatching:Long-pec, RNA in situ)
- armc9: (Adult, RNA in situ) PMID:28625504
- arxa: (Larval:Protruding-mouth, RNA in situ) PMID:26337422; (Pharyngula:Prim-25, RNA in situ) PMID:9256348; 1 more
- ascl1a: (Pharyngula:Prim-5, RNA in situ) PMID:10357894; (Pharyngula:Prim-5, RNA in situ) PMID:7813774; 2 more
- ascl1b: (Pharyngula:Prim-5, RNA in situ) PMID:7813774
- asip2b: (Adult, RT-PCR) PMID:36801393
- aurkb (aurora kinase B): (Pharyngula:Prim-25, RNA in situ) PMID:38850245
- auts2a: (Juvenile:Days 30-44, RNA in situ) PMID:28626003
- avp: (Pharyngula:Prim-5, RNA in situ) PMID:18330923; (Pharyngula:Prim-25, RNA in situ) PMID:41681425; 17 more
- barhl1b (BarH like homeobox 1b): (Hatching:Long-pec, RNA in situ) PMID:16448861; (Pharyngula:Prim-5, RNA in situ) PMID:16448861; 1 more
- barhl2: (Pharyngula:Prim-5, RNA in situ) PMID:16448861
- bdnf: (Adult, immunohistochemistry) PMID:26617157; (Adult, RNA in situ) PMID:30765816; 4 more
- bhlhe40: (Hatching:Pec-fin, RNA in situ) PMID:16678499
- boc: (Pharyngula:Prim-25, RNA in situ); (Pharyngula:Prim-15, RNA in situ)
- bsx: (Hatching:Long-pec, RNA in situ) PMID:29945867; (Larval:Day 4, RNA in situ) PMID:32581684; 10 more
- cadm1a: (Hatching:Long-pec, RNA in situ) PMID:18095341
- cadm1b: (Hatching:Long-pec, RNA in situ) PMID:18095341
- cadm2a: (Hatching:Long-pec, RNA in situ) PMID:18095341
- cadm2b: (Hatching:Long-pec, RNA in situ) PMID:18095341
- cadm3: (Hatching:Long-pec, RNA in situ) PMID:18095341
- cadm4: (Hatching:Long-pec, RNA in situ) PMID:18095341
- camk1db (calcium/calmodulin dependent protein kinase IDb): (Larval:Protruding-mouth, RNA in situ) PMID:19166982; (Hatching:Long-pec, RNA in situ) PMID:19166982
- camkvb: (Pharyngula:Prim-15, RNA in situ) PMID:16450396; (Larval:Protruding-mouth, RNA in situ) PMID:16450396; 1 more
- cart1: (Adult, RT-PCR) PMID:35293264; (Adult, RT-PCR) PMID:29116147
- cart4: (Pharyngula:Prim-25, RNA in situ) PMID:22700585; (Adult, RNA in situ) PMID:22700585; 2 more
- cd276: (Hatching:Pec-fin, immunohistochemistry) PMID:25490391
- cdh10a: (Pharyngula:Prim-5, RNA in situ) PMID:16488669; (Pharyngula:Prim-15, RNA in situ) PMID:16488669; 1 more
- cdh6: (Pharyngula:Prim-15, RNA in situ) PMID:16488669; (Pharyngula:Prim-15, RNA in situ) PMID:16258934
- cdnf: (Larval:Days 7-13, RNA in situ) PMID:32631936
- celsr1a: (Juvenile:Days 30-44, RNA in situ) PMID:35213071
- celsr1b: (Juvenile:Days 30-44, RNA in situ) PMID:35213071; (Adult, RNA in situ) PMID:35213071
- chata: (Hatching:Long-pec, RNA in situ) PMID:17941721
- chl1a: (Larval:Protruding-mouth, RNA in situ) PMID:32902807
- ckbb: (Pharyngula:Prim-5, RNA in situ) PMID:11731259
- cnga2a: (Larval:Days 7-13, immunohistochemistry) PMID:19778592
- cnr1: (Adult, RNA in situ) PMID:16368195; (Hatching:Pec-fin, RNA in situ) PMID:22700585; 9 more
- col14a1a: (Pharyngula:High-pec, RNA in situ); (Pharyngula:Prim-25, RNA in situ); 2 more
- comta: (Adult, RNA in situ) PMID:28844929
- comtb: (Adult, RNA in situ) PMID:28844929
- cpm: (Pharyngula:Prim-15, RNA in situ); (Pharyngula:High-pec, RNA in situ); 2 more
- crabp1a: (Pharyngula:Prim-5, RNA in situ) PMID:19166982
- creb1a: (Adult, immunohistochemistry) PMID:17531969
- crhb: (Larval:Protruding-mouth, RNA in situ) PMID:25478689; (Larval:Protruding-mouth, RNA in situ) PMID:17912740; 12 more
- crhbp: (Larval:Protruding-mouth, RNA in situ) PMID:32581684; (Hatching:Long-pec, RNA in situ) PMID:19366623; 1 more
- crlf1a: (Pharyngula:High-pec, RNA in situ); (Hatching:Long-pec, RNA in situ); 2 more
- cxcl12a: (Pharyngula:Prim-5, RNA in situ) PMID:33067812; (Adult, RNA in situ) PMID:21031556
- cxcr4a: (Adult, RNA in situ) PMID:21031556
- cxcr4b: (Segmentation:26+ somites, RNA in situ); (Segmentation:20-25 somites, RNA in situ); 4 more
- cyp11a1.1: (Adult, RNA in situ) PMID:29486070
- cyp11a1.2 (cytochrome P450 family 11 subfamily A member 1, tandem duplicate 2): (Adult, RNA in situ) PMID:29486070
- cyp11c1: (Adult, RNA in situ) PMID:29486070
- cyp17a1: (Adult, RNA in situ) PMID:29486070
- cyp17a2: (Adult, RNA in situ) PMID:29486070
- cyp19a1b: (Juvenile:Days 30-44, immunohistochemistry) PMID:17937394; (Adult, immunohistochemistry) PMID:21031556; 7 more
- cyp21a2: (Adult, RNA in situ) PMID:29486070
- cyp2p6: (Adult, RNA in situ) PMID:17157820
- cyp3c1: (Hatching:Long-pec, RNA in situ); (Pharyngula:High-pec, RNA in situ)
- dab1a: (Pharyngula:Prim-5, RNA in situ) PMID:22364494
- dab1b: (Pharyngula:Prim-5, RNA in situ) PMID:22364494; (Hatching:Long-pec, RNA in situ) PMID:22364494
- dacha: (Pharyngula:Prim-5, RNA in situ) PMID:11850192
- dact1: (Pharyngula:Prim-5, RNA in situ) PMID:15188426
- dagla: (Hatching:Long-pec, RNA in situ) PMID:18378465
- dbh: (Pharyngula:Prim-5, RNA in situ) PMID:10191060
- dbx1a: (Larval:Protruding-mouth, RNA in situ) PMID:21688347
- ddc: (Adult, RNA in situ) PMID:20123022
- dennd1b: (Hatching:Long-pec, RNA in situ) PMID:26426478
- diras1a: (Pharyngula:Prim-25, RNA in situ) PMID:26635085
- disc1: (Pharyngula:Prim-5, RNA in situ) PMID:28334933; (Hatching:Long-pec, RNA in situ) PMID:28334933
- dlx1a: (Pharyngula:Prim-15, RNA in situ); (Segmentation:20-25 somites, RNA in situ); 8 more
- dlx2a: (Larval:Protruding-mouth, RNA in situ) PMID:18181142; (Pharyngula:High-pec, RNA in situ); 12 more
- dlx5a: (Hatching:Long-pec, RNA in situ) PMID:25520628; (Hatching:Long-pec, RNA in situ); 4 more
- dnajb13: (Hatching:Long-pec, RNA in situ); (Pharyngula:High-pec, RNA in situ); 2 more
- dnm1a: (Hatching:Long-pec, RNA in situ) PMID:37031448; (Larval:Day 5, RNA in situ) PMID:37031448
- dnmt3bb.1: (Hatching:Long-pec, RNA in situ); (Pharyngula:High-pec, RNA in situ)
- drd1b: (Hatching:Long-pec, RNA in situ) PMID:17393486
- drd2a: (Adult, RNA in situ) PMID:23295741
- drd2b: (Hatching:Long-pec, RNA in situ) PMID:16339273
- drd2l: (Adult, RNA in situ) PMID:23295741
- dre-mir-429: (Adult, RT-PCR) PMID:32697314
- dtna: (Pharyngula:Prim-5, RNA in situ) PMID:18042440
- dusp6: (Adult, RNA in situ) PMID:18666124; (Hatching:Pec-fin, RNA in situ) PMID:31036752; 1 more
- dyrk1aa: (Larval:Day 5, RNA in situ) PMID:34090874
- dyrk1ab: (Larval:Day 5, RNA in situ) PMID:34090874
- efnb2a: (Pharyngula:Prim-5, RNA in situ) PMID:16436624
- egfra: (Larval:Day 5, RNA in situ) PMID:31763451
- eif4ebp3: (Hatching:Long-pec, RNA in situ); (Pharyngula:High-pec, RNA in situ)
- elavl3: (Larval:Days 7-13, immunohistochemistry) PMID:32631936; (Pharyngula:Prim-5, RNA in situ) PMID:21937870
- elf3: (Larval:Protruding-mouth, RNA in situ) PMID:36383615
- emx1: (Pharyngula:Prim-5, RNA in situ) PMID:18358464; (Pharyngula:Prim-5, RNA in situ) PMID:24588510
- emx2: (Pharyngula:Prim-5, RNA in situ) PMID:23533176; (Pharyngula:High-pec, RNA in situ); 12 more
- emx3: (Segmentation:20-25 somites, RNA in situ); (Pharyngula:Prim-25, RNA in situ) PMID:19397905; 6 more
- entpd3: (Segmentation:26+ somites, RNA in situ) PMID:17868657; (Hatching:Pec-fin, RNA in situ) PMID:17868657
- ephb3a: (Hatching:Long-pec, RNA in situ); (Pharyngula:High-pec, RNA in situ); 2 more
- esr2b: (Pharyngula:Prim-15, RNA in situ); (Pharyngula:High-pec, RNA in situ); 2 more
- etv4: (Pharyngula:Prim-15, RNA in situ) PMID:27317806
- etv5a: (Adult, RT-PCR) PMID:28041791
- etv5b: (Hatching:Pec-fin, RNA in situ) PMID:31036752; (Pharyngula:Prim-25, RNA in situ); 7 more
- fbrsl1: (Pharyngula:Prim-5, RNA in situ) PMID:28626003
- fbxo16: (Pharyngula:High-pec, RNA in situ); (Hatching:Long-pec, RNA in situ)
- fdx1: (Adult, RNA in situ) PMID:29486070
- fdx1b: (Adult, RNA in situ) PMID:29486070
- fezf1: (Hatching:Long-pec, RNA in situ) PMID:27317806; (Hatching:Long-pec, RNA in situ) PMID:18077674
- fezf2: (Segmentation:26+ somites, RNA in situ); (Segmentation:20-25 somites, RNA in situ); 12 more
- fgf17: (Adult, RNA in situ) PMID:18666124
- fgf21: (Adult, RT-PCR) PMID:32332781
- fgf3: (Pharyngula:Prim-25, RNA in situ) PMID:31036752; (Adult, RNA in situ) PMID:18666124; 11 more
- fgf8a (fibroblast growth factor 8a): (Adult, RNA in situ) PMID:18666124; (Segmentation:20-25 somites, RNA in situ); 10 more
- fgf8b: (Adult, RNA in situ) PMID:18666124
- fgfr1a: (Adult, RNA in situ) PMID:18666124; (Adult, RT-PCR) PMID:32332781
- fgfr2: (Adult, RT-PCR) PMID:32332781; (Adult, RNA in situ) PMID:18666124
- fgfr3: (Adult, RNA in situ) PMID:18666124; (Pharyngula:High-pec, RNA in situ); 6 more
- fgfr4: (Adult, RT-PCR) PMID:32332781
- fgfrl1b: (Adult, RT-PCR) PMID:32332781
- fkbp5: (Adult, RNA in situ) PMID:37525888
- fosab: (Adult, RNA in situ) PMID:40858777; (Adult, RNA in situ) PMID:25028341; 3 more
- foxb1a: (Hatching:Long-pec, RNA in situ) PMID:23533176; (Pharyngula:Prim-15, RNA in situ); 9 more
- foxb1b: (Segmentation:20-25 somites, RNA in situ); (Pharyngula:Prim-15, RNA in situ); 4 more
- foxp2: (Pharyngula:Prim-15, RNA in situ) PMID:34650032; (Adult, RNA in situ) PMID:16525940; 3 more
- frem3: (Pharyngula:Prim-5, RNA in situ) PMID:19007914
- fstl1a: (Pharyngula:Prim-25, RNA in situ) PMID:16890217
- fut9b.1: (Pharyngula:Prim-25, RNA in situ); (Pharyngula:Prim-15, RNA in situ)
- fzd5 (frizzled class receptor 5): (Pharyngula:Prim-5, RNA in situ) PMID:40401611; (Hatching:Long-pec, RNA in situ) PMID:40401611
- fzd7a: (Hatching:Long-pec, RNA in situ) PMID:19595791
- fzd7b: (Segmentation:20-25 somites, RNA in situ); (Pharyngula:Prim-5, RNA in situ); 1 more
- fzd8a: (Hatching:Long-pec, RNA in situ) PMID:19595791
- gabra1: (Larval:Day 4, RNA in situ) PMID:29702678
- gabra5: (Hatching:Long-pec, RNA in situ) PMID:29702678; (Larval:Day 4, RNA in situ) PMID:29702678
- gad1b: (Pharyngula:Prim-5, RNA in situ) PMID:32197942; (Pharyngula:Prim-5, RNA in situ) PMID:23747543; 7 more
- gad2: (Larval:Day 4, RNA in situ) PMID:24374659
- gadd45ba: (Pharyngula:Prim-25, RNA in situ); (Pharyngula:Prim-15, RNA in situ)
- gal: (Larval:Protruding-mouth, RNA in situ) PMID:22522977; (Pharyngula:Prim-15, immunohistochemistry) PMID:22522977; 7 more
- galr2a: (Adult, RT-PCR) PMID:29116147
- galr2b: (Adult, RT-PCR) PMID:29116147; (Larval:Protruding-mouth, RNA in situ) PMID:27315774
- gdnfa (glial cell derived neurotrophic factor a): (Adult, immunohistochemistry) PMID:18072082
- gfod1 (Gfo/Idh/MocA-like oxidoreductase domain containing 1): (Hatching:Long-pec, RNA in situ) PMID:32197942; (Pharyngula:Prim-5, RNA in situ) PMID:32197942; 4 more
- gfod2: (Adult, RNA in situ) PMID:32197942
- ghrl: (Adult, RNA in situ) PMID:20138234
- ghsra: (Adult, RNA in situ) PMID:20138234
- ghsrb: (Adult, RNA in situ) PMID:20138234
- gja1b: (Hatching:Long-pec, RNA in situ) PMID:15895415
- gli1: (Pharyngula:Prim-5, RNA in situ) PMID:38378191; (Pharyngula:Prim-25, RNA in situ) PMID:12620981; 2 more
- gli3 (GLI family zinc finger 3): (Pharyngula:High-pec, RNA in situ) PMID:15617692
- glis3: (Hatching:Long-pec, RNA in situ) PMID:30555422
- gnaq: (Pharyngula:Prim-5, RT-PCR) PMID:36437928; (Gastrula:90%-epiboly, RT-PCR) PMID:36437928; 37 more
- gnrh2: (Hatching:Long-pec, RNA in situ) PMID:21249182; (Hatching:Long-pec, RNA in situ) PMID:21880859
- gnrh3 (gonadotropin-releasing hormone 3): (Adult, RNA in situ) PMID:31792362; (Hatching:Long-pec, RNA in situ) PMID:21249182; 5 more
- gper1: (Hatching:Long-pec, RNA in situ) PMID:29065151
- gpr173: (Adult, RT-PCR) PMID:32208925
- greb1: (Adult, RT-PCR) PMID:28606834
- gria1a (glutamate ionotropic receptor AMPA type subunit 1a): (Hatching:Long-pec, RNA in situ) PMID:18224707; (Larval:Protruding-mouth, RNA in situ) PMID:18224707
- gria1b: (Hatching:Long-pec, RNA in situ) PMID:18224707
- gria2a: (Larval:Protruding-mouth, RNA in situ) PMID:18224707; (Hatching:Long-pec, RNA in situ) PMID:18224707
- gria2b: (Larval:Protruding-mouth, RNA in situ) PMID:18224707
- gria3a: (Larval:Protruding-mouth, RNA in situ) PMID:18224707; (Hatching:Long-pec, RNA in situ) PMID:18224707
- gria3b: (Larval:Protruding-mouth, RNA in situ) PMID:18224707; (Hatching:Long-pec, RNA in situ) PMID:18224707
- gria4a: (Larval:Protruding-mouth, RNA in situ) PMID:18224707; (Hatching:Long-pec, RNA in situ) PMID:18224707
- gria4b: (Hatching:Long-pec, RNA in situ) PMID:18224707; (Larval:Protruding-mouth, RNA in situ) PMID:18224707
- grm1a (glutamate metabotropic receptor 1a): (Larval:Day 5, RNA in situ) PMID:23047810; (Adult, RNA in situ) PMID:23047810
- grm2b: (Larval:Day 5, RNA in situ) PMID:23047810; (Larval:Protruding-mouth, RNA in situ) PMID:23047810
- grm3: (Larval:Protruding-mouth, RNA in situ) PMID:23047810; (Larval:Day 5, RNA in situ) PMID:23047810
- grm5a: (Larval:Day 5, RNA in situ) PMID:23047810; (Adult, RNA in situ) PMID:23047810; 1 more
- grm5b: (Larval:Day 5, RNA in situ) PMID:23047810; (Adult, RNA in situ) PMID:23047810; 1 more
- grm6a: (Larval:Day 5, RNA in situ) PMID:23047810
- grm6b (glutamate metabotropic receptor 6b): (Larval:Day 5, RNA in situ) PMID:23047810; (Larval:Protruding-mouth, RNA in situ) PMID:23047810
- grm7p: (Larval:Day 5, RNA in situ) PMID:23047810
- grm8a: (Hatching:Long-pec, RNA in situ) PMID:35769333; (Larval:Day 5, RNA in situ) PMID:23047810; 4 more
- grm8b: (Adult, RNA in situ) PMID:35769333; (Larval:Protruding-mouth, RNA in situ) PMID:35769333; 5 more
- gsx1: (Larval:Day 5, RNA in situ) PMID:36184733; (Larval:Protruding-mouth, RNA in situ) PMID:36184733; 5 more
- gsx2: (Larval:Day 6, RNA in situ) PMID:36184733; (Larval:Protruding-mouth, RNA in situ) PMID:36184733
- hcrt (hypocretin neuropeptide precursor): (Larval:Day 4, RNA in situ) PMID:26778786; (Hatching:Long-pec, RNA in situ) PMID:18077674; 20 more
- hcrtr2 (hypocretin receptor 2): (Hatching:Long-pec, RNA in situ) PMID:17941721
- hdc (histidine decarboxylase): (Larval:Day 5, RNA in situ) PMID:28275716; (Hatching:Long-pec, RNA in situ) PMID:17941721; 3 more
- hemgn: (Adult, RNA in situ) PMID:30097520
- her13: (Pharyngula:Prim-5, RNA in situ)
- her2: (Pharyngula:Prim-5, RNA in situ)
- her8a: (Pharyngula:Prim-25, RNA in situ); (Pharyngula:Prim-15, RNA in situ)
- hes4 (hes family bHLH transcription factor 4): (Adult, RNA in situ) PMID:21452233
- hhip: (Pharyngula:Prim-5, RNA in situ) PMID:19540935; (Hatching:Long-pec, RNA in situ) PMID:19540935
- hlfb: (Pharyngula:Prim-5, RNA in situ) PMID:23684812
- hmx3a: (Hatching:Long-pec, RNA in situ) PMID:26426478
- hrh1: (Larval:Days 7-13, RNA in situ) PMID:37474883; (Larval:Day 5, RNA in situ) PMID:37474883
- hrh3 (histamine receptor H3): (Larval:Protruding-mouth, RNA in situ) PMID:29044927; (Juvenile:Days 30-44, RNA in situ) PMID:29044927; 2 more
- hsd3b1: (Adult, RNA in situ) PMID:29486070
- hsd3b2: (Adult, RNA in situ) PMID:29486070
- htr1aa: (Adult, RT-PCR) PMID:28041791
- htr1ab (5-hydroxytryptamine receptor 1A b): (Adult, RT-PCR) PMID:28041791; (Larval:Protruding-mouth, RNA in situ) PMID:18839395
- htr1d: (Larval:Protruding-mouth, RNA in situ) PMID:18839395
- htr2cl1 (5-hydroxytryptamine (serotonin) receptor 2C, G protein-coupled-like 1): (Hatching:Long-pec, RNA in situ) PMID:22521866
- id2a: (Hatching:Long-pec, RNA in situ) PMID:16252281; (Pharyngula:Prim-5, RNA in situ) PMID:16252281
- id3: (Pharyngula:Prim-25, RNA in situ); (Segmentation:20-25 somites, RNA in situ); 3 more
- igfals: (Larval:Day 4, RNA in situ) PMID:32828812; (Larval:Day 5, RNA in situ) PMID:32828812
- igsf21b: (Pharyngula:High-pec, RNA in situ); (Hatching:Long-pec, RNA in situ)
- ihhb: (Pharyngula:Prim-5, RNA in situ) PMID:25557621
- im:7142667: (Pharyngula:Prim-5, RNA in situ); (Hatching:Long-pec, RNA in situ); 5 more
- irx5a: (Hatching:Long-pec, RNA in situ) PMID:23533176
- isl1a: (Pharyngula:Prim-25, RNA in situ) PMID:20946666; (Pharyngula:Prim-25, RNA in situ); 8 more
- kcnh4a: (Hatching:Long-pec, RNA in situ) PMID:26426478; (Adult, RNA in situ) PMID:26426478
- kcnma1b (potassium calcium-activated channel subfamily M alpha 1b): (Pharyngula:Prim-5, RNA in situ) PMID:33728688
- kcnn1a: (Hatching:Long-pec, RNA in situ) PMID:33728688
- kcnn1b: (Hatching:Long-pec, RNA in situ) PMID:33728688
- kcnn3: (Hatching:Long-pec, RNA in situ) PMID:33728688
- kcnt1b: (Pharyngula:Prim-5, RNA in situ) PMID:33728688
- kcnt2b (potassium sodium-activated channel subfamily T member 2b): (Pharyngula:Prim-5, RNA in situ) PMID:33728688
- kctd4: (Pharyngula:Prim-5, RNA in situ) PMID:19166982; (Hatching:Long-pec, RNA in situ) PMID:19166982; 2 more
- khdrbs2: (Pharyngula:Prim-5, RNA in situ) PMID:29354154
- khdrbs3: (Hatching:Long-pec, RNA in situ) PMID:29354154
- kirrel2: (Larval:Day 5, RNA in situ) PMID:22099175
- kiss1ra: (Adult, immunohistochemistry) PMID:31471710; (Adult, RNA in situ) PMID:28430864
- kiss1rb: (Adult, RNA in situ) PMID:21325050
- kiss2 (kisspeptin 2): (Adult, immunohistochemistry) PMID:21325050; (Adult, RNA in situ) PMID:21325050; 3 more
- lama5: (Hatching:Long-pec, RNA in situ); (Pharyngula:Prim-25, RNA in situ); 2 more
- ldlra: (Adult, RNA in situ) PMID:39551948
- ldlrb: (Adult, RNA in situ) PMID:39551948
- lef1: (Hatching:Long-pec, RNA in situ) PMID:27546533; (Pharyngula:Prim-5, RNA in situ) PMID:17050627; 7 more
- lhx1a (LIM homeobox 1a): (Pharyngula:Prim-15, RNA in situ) PMID:22728160
- lhx2b: (Pharyngula:Prim-5, RNA in situ) PMID:24588510; (Pharyngula:Prim-5, RNA in situ) PMID:16436624
- lhx5: (Hatching:Long-pec, RNA in situ) PMID:32581684; (Pharyngula:Prim-5, RNA in situ) PMID:26147098; 1 more
- lhx6a: (Hatching:Long-pec, RNA in situ) PMID:23533176; (Larval:Protruding-mouth, RNA in situ) PMID:18181142; 3 more
- lhx9 (LIM homeobox 9): (Larval:Day 5, RNA in situ) PMID:33579692; (Pharyngula:Prim-5, RNA in situ) PMID:33579692; 8 more
- lin28b: (Larval:Days 7-13, RNA in situ) PMID:31792362; (Larval:Days 7-13, RNA in situ) PMID:30196135
- lmo1: (Pharyngula:Prim-25, RNA in situ); (Pharyngula:Prim-15, RNA in situ)
- lmo3: (Segmentation:20-25 somites, RNA in situ); (Pharyngula:Prim-5, RNA in situ); 3 more
- lrp8: (Pharyngula:Prim-5, RNA in situ) PMID:22364494
- lrrc3: (Hatching:Long-pec, RNA in situ); (Pharyngula:High-pec, RNA in situ)
- lrrc38a: (Pharyngula:High-pec, RNA in situ); (Pharyngula:Prim-15, RNA in situ); 2 more
- lrrc3b: (Hatching:Pec-fin, immunohistochemistry) PMID:25490391
- manf: (Adult, RNA in situ) PMID:22898306; (Adult, immunohistochemistry) PMID:22898306
- maoa: (Adult, RNA in situ) PMID:21957242
- mapk1: (Larval:Day 5, RNA in situ); (Pharyngula:High-pec, RNA in situ); 2 more
- mapk15: (Hatching:Long-pec, RNA in situ) PMID:16774848
- mapk3: (Hatching:Long-pec, RNA in situ) PMID:16774848
- mapk6 (mitogen-activated protein kinase 6): (Hatching:Long-pec, RNA in situ) PMID:16774848
- mapk8b: (Hatching:Long-pec, RNA in situ) PMID:16774848
- mb: (Adult, RNA in situ) PMID:19218513
- mbd3b: (Pharyngula:Prim-15, RNA in situ); (Pharyngula:Prim-25, RNA in situ)
- mc1r: (Adult, RT-PCR) PMID:20980662
- mc4r: (Adult, RT-PCR) PMID:22245570
- mchr1b: (Adult, RNA in situ) PMID:19827161
- mdga1: (Hatching:Long-pec, RNA in situ) PMID:25572423
- mdka: (Adult, RNA in situ) PMID:12743018
- mdkb: (Adult, RNA in situ) PMID:12743018
- mettl3: (Adult, RT-PCR) PMID:29196300
- mir200a: (Adult, RT-PCR) PMID:32697314
- mir200b: (Adult, RT-PCR) PMID:32697314
- mir9-6: (Pharyngula:Prim-5, RNA in situ) PMID:26673698
- mlnl: (Adult, RT-PCR) PMID:23500008
- mlnr: (Adult, RT-PCR) PMID:23500008
- mns1: (Pharyngula:Prim-15, RNA in situ); (Pharyngula:Prim-25, RNA in situ)
- mpped2: (Pharyngula:Prim-15, RNA in situ); (Pharyngula:Prim-25, RNA in situ)
- msi1b: (Adult, RNA in situ) PMID:23723983
- myt1a: (Pharyngula:Prim-25, RNA in situ) PMID:38850245
- myt1la: (Hatching:Long-pec, RNA in situ) PMID:28859103
- myt1lb (myelin transcription factor 1-like, b): (Hatching:Long-pec, RNA in situ) PMID:28859103
- ncs1a: (Hatching:Long-pec, RNA in situ) PMID:15898063
- ndel1a: (Larval:Protruding-mouth, RNA in situ) PMID:17482883
- nectin1b: (Larval:Day 5, RNA in situ) PMID:19097185
- nell2b: (Hatching:Long-pec, RNA in situ) PMID:35691514; (Larval:Day 5, RNA in situ) PMID:35691514; 2 more
- neurog1: (Pharyngula:Prim-5, RNA in situ) PMID:18331627; (Pharyngula:Prim-5, RNA in situ) PMID:17289917; 6 more
- neurog3: (Pharyngula:Prim-15, RNA in situ) PMID:23835295
- nin: (Larval:Protruding-mouth, RNA in situ) PMID:22933543
- nkx2-1: (Pharyngula:Prim-5, RNA in situ) PMID:27317806; (Hatching:Long-pec, RNA in situ) PMID:27317806; 7 more
- nkx2-9: (Pharyngula:Prim-5, RNA in situ) PMID:20610488
- nkx2.2a: (Pharyngula:Prim-5, RNA in situ) PMID:16691572; (Pharyngula:Prim-5, RNA in situ) PMID:20610488; 6 more
- nkx2.2b: (Pharyngula:Prim-25, RNA in situ); (Pharyngula:High-pec, RNA in situ); 6 more
- nkx2.4a: (Hatching:Long-pec, RNA in situ) PMID:25520628; (Pharyngula:Prim-5, RNA in situ) PMID:23684812; 2 more
- nkx2.4b: (Segmentation:26+ somites, RNA in situ) PMID:18498112; (Pharyngula:Prim-25, RNA in situ) PMID:31036752; 30 more
- nlgn1 (neuroligin 1): (Hatching:Long-pec, RNA in situ) PMID:20063411
- nlgn2a: (Hatching:Long-pec, RNA in situ) PMID:20063411
- nlgn2b: (Hatching:Long-pec, RNA in situ) PMID:20063411
- nlgn3b (neuroligin 3b): (Hatching:Long-pec, RNA in situ) PMID:20063411
- nme5: (Hatching:Long-pec, RNA in situ); (Pharyngula:High-pec, RNA in situ)
- nms: (Adult, RNA in situ) PMID:26415865
- nmu: (Hatching:Long-pec, RNA in situ) PMID:26889812; (Larval:Day 5, RNA in situ) PMID:26889812
- nmur1a: (Hatching:Long-pec, RNA in situ) PMID:26889812; (Larval:Day 5, RNA in situ) PMID:26889812
- nmur3: (Hatching:Long-pec, RNA in situ) PMID:26889812; (Larval:Day 5, RNA in situ) PMID:26889812
- nos2b (nitric oxide synthase 2b, inducible): (Hatching:Long-pec, RNA in situ) PMID:18498112; (Pharyngula:Prim-25, RNA in situ) PMID:18498112
- npas3: (Hatching:Long-pec, RNA in situ) PMID:23408798
- npffr1l2: (Hatching:Long-pec, RNA in situ) PMID:26426478
- nppcl: (Adult, RNA in situ) PMID:19166982
- nptx2b: (Adult, RNA in situ) PMID:20920793; (Hatching:Long-pec, RNA in situ) PMID:20920793
